negative regulation of vascular endothelial growth factor signaling pathway
Homo sapiens, Gene Ontology annotations

Any process that stops, prevents or reduces the frequency, rate or extent of vascular endothelial growth factor signaling pathway.

Identifier: GO:1900747
Synonyms: down regulation of vascular endothelial growth factor signaling pathway; down regulation of vascular endothelial growth factor signalling pathway; down regulation of VEGF signaling; down regulation of VEGF-activated signaling pathway; down-regulation of vascular endothelial growth factor signaling pathway; down-regulation of vascular endothelial growth factor signalling pathway
Parent terms: is a negative regulation of signal transduction; is a regulation of vascular endothelial growth factor signaling pathway; is a negative regulation of cellular response to vascular endothelial growth factor stimulus
Regulates: negatively regulates vascular endothelial growth factor signaling pathway
Aspect: biological process
Evidence codes: IDA direct assay; IEA electronic annotation; IGI genetic interaction; IMP mutant phenotype; ISS sequence or structural similarity

Genes annotated directly (17):
- HRG (histidine rich glycoprotein): involved in, IDA PMID:16489009
- MIR329-1 (microRNA 329-1): involved in, IDA (occurs in endothelial cell of umbilical vein) PMID:23878390
- IL12A (interleukin 12A): acts upstream of, IGI with IL12B (has input VEGFA; causally upstream of negative regulation of blood vessel endothelial cell proliferation involved in sprouting angiogenesis; occurs in endothelial cell of umbilical vein) PMID:30106099
- MIR16-1 (microRNA 16-1): acts upstream of, IMP PMID:23083510 | involved in, IDA (occurs in aortic endothelial cell; occurs in vein endothelial cell; part of negative regulation of endothelial cell chemotaxis) PMID:21885851
- DCN (decorin): acts upstream of or within, IDA PMID:23798385
- MIR424 (microRNA 424): involved in, IDA (occurs in aortic endothelial cell; occurs in vein endothelial cell; part of negative regulation of endothelial cell chemotaxis) PMID:21885851
- ANGPT1 (angiopoietin 1): involved in, IMP (occurs in microvascular endothelial cell) PMID:19148554
- PIK3CB (phosphatidylinositol-4,5-bisphosphate 3-kinase catalytic subunit beta): involved in, IGI with VEGFA (occurs in endothelial cell of umbilical vein) PMID:30496354; IGI with VEGFA (occurs in endothelial cell of coronary artery) PMID:30496354
- NR2F2 (nuclear receptor subfamily 2 group F member 2): involved in, IMP (has input VEGFC) PMID:19210544
- DAB2IP (DAB2 interacting protein): involved in, ISS; IEA
- EMILIN1 (elastin microfibril interfacer 1): involved in, ISS (occurs in aortic valve; negatively regulates angiogenesis; part of aortic valve morphogenesis); IEA
- SEMA6A (semaphorin 6A): involved in, IDA (occurs in endothelial cell of umbilical vein; part of cellular response to vascular endothelial growth factor stimulus) PMID:21536891
- MIR342 (microRNA 342): involved in, IDA (occurs in endothelial cell of umbilical vein) PMID:26857067
- IL12B (interleukin 12B): acts upstream of, IGI with IL12A (has input VEGFA; causally upstream of negative regulation of blood vessel endothelial cell proliferation involved in sprouting angiogenesis; occurs in endothelial cell of umbilical vein) PMID:30106099
- MIR199A1 (microRNA 199a-1): acts upstream of, IMP (occurs in endothelial cell of umbilical vein) PMID:28358369
- CADM4 (cell adhesion molecule 4): involved in, ISS; IEA
- SPRY2 (sprouty RTK signaling antagonist 2): involved in, IDA (occurs in endothelial cell of umbilical vein; part of cellular response to vascular endothelial growth factor stimulus) PMID:21536891

Complexes and other annotated entities (1):
- microRNA mir-223: involved in, IDA (has input KDR; occurs in endothelial cell of umbilical vein; part of negative regulation of endothelial cell chemotaxis) PMID:24044949
